Disease: Vomiting
Species: Homo sapiens
Database: Comparative Toxicogenomics Database
Identifier: MESH:D014839

Marker or mechanism genes (8):
- ASPG (asparaginase): PMID 2187653
- IFNA2 (interferon alpha 2): PMID 8759893, 8886046
- TAC1 (tachykinin precursor 1): PMID 31738934
- GNRH1 (gonadotropin releasing hormone 1): PMID 12910066
- IFNG (interferon gamma): PMID 3091246
- PYY (peptide YY): PMID 33581213, 37286030
- TACR1 (tachykinin receptor 1): PMID 15680276
- ABCB1 (ATP binding cassette subfamily B member 1): PMID 21840870
